Tead3 (TEA domain family member 3)
Mus musculus, DoRothEA, low-confidence levels D and E

Confidence scale: A (highest, curated) to E (lowest, predicted from motifs or co-expression)

Confidence E, positive mode of regulation (1009):
1110059G10Rik, 2310022B05Rik, 2610028H24Rik, 9130008F23Rik, A4galt, Aatk, Abhd10, Abhd15, Abhd17c, Abl1, Acadm, Acbd5, Ackr3, Acot10, Acot13, Acot4, Acot8, Acot9, Acta2, Actg2, Actn1, Actn4, Actr1a, Actr2, Acvr1b,
Adamts16, Adamts2, Adamts8, Adcy5, Adcyap1r1, Adgra3, Adgrl2, Adi1, Aebp1, Aebp2, Afg1l, Ago2, Ahdc1, Aipl1, Ajuba, Akap12, Akt1, Aldh1b1, Aldh3b1, Aldh7a1, Alpk3, Amer1, Amotl1, Ank3, Ankef1,
Ankrd17, Ankrd55, Ano1, Ano8, Aoc3, Aopep, Ap1m1, Ap1s2, Apbb1, Arf2, Arhgap10, Arhgap17, Arhgap23, Arhgap27, Arhgef17, Arhgef25, Arhgef26, Arid1a, Arid5a, Arl6ip1, Armc9, Arsa, Artn, Arv1, Asb9,
Asxl1, Atf4, Atf7ip, Atg13, Atg4c, Atn1, Atp10d, Atp2b4, Atp6v0a1, Atp6v1a, Atp8a1, Atp9b, AY761185, B4galnt4, Babam1, Bank1, Bbox1, Bcl2l2, Bcl3, Bcl6, Bclaf3, Best1, Bin3, Boc, Borcs8,
Bpnt1, Brcc3, Brd4, Bri3bp, Brsk1, Btbd10, Btd, C1ra, C1rb, Cacna1c, Cacna1h, Cacnb2, Cadm2, Cadm4, Cald1, Camk2g, Card19, Casq2, Catsperg1, Catsperg2, Cby2, Ccdc107, Ccdc112, Ccdc120, Ccdc71l,
Ccdc9, Ccdc9b, Ccl17, Ccl3, Ccndbp1, Ccne1, Ccnl1, Cd207, Cd38, Cdh10, Cdh11, Cdk2, Ceacam1, Ceacam10, Ceacam19, Ceacam2, Cebpd, Celsr3, Cenpb, Cep128, Cep15, Cep170b, Cep95, Chat, Chic2,
Chn2, Chrdl2, Chrna2, Chst3, Cic, Clcn3, Clcn5, Clcnka, Clcnkb, Cldn14, Clec18a, Clic5, Clip1, Clip4, Clnk, Clns1a, Cmip, Cnbd2, Cndp1, Cnn1, Cnn2, Cnot10, Cnot12, Cntn4, Cntnap1,
Cobl, Col28a1, Col4a1, Col4a2, Col6a1, Col6a2, Colq, Coq5, Coro6, Cox16, Cox18, Coxfa4l2, Cplane1, Cpne5, Cracd, Creg1, Crisp4, Crispld2, Crppa, Crtap, Crtc3, Crybg1, Csnk1d, Csnk1e, Csnk1g2,
Cspg4, Csrp1, Csta1, Csta2, Csta3, Cstdc4, Cstdc5, Cstdc6, Cstf2t, Ctnna2, Ctnnbl1, Ctnnd2, Ctss, Cttn, Ctxn1, Cyb5a, Cyfip1, Cyp19a1, Cyp2d10, Cyp2d11, Cyp2d12, Cyp2d22, Cyp2d26, Cyp2d34, Cyp2d40,
Cyp2d9, Cyp2w1, Cyth1, Dab2ip, Dact3, Dapk3, Dbi, Dbndd2, Dchs1, Dck, Dcp1a, Ddx11, Ddx23, Ddx52, Decr1, Dedd, Defa17, Defa2, Defa20, Defa21, Defa22, Defa23, Defa24, Defa25, Defa26,
Defa27, Defa28, Defa29, Defa3, Defa30, Defa31, Defa32, Defa33, Defa34, Defa35, Defa36, Defa37, Defa38, Defa39, Defa40, Defa41, Defa42, Defa43, Defa5, Defb15, Defb22, Defb34, Dennd2b, Dennd5a, Depdc5,
Des, Det1, Dgkb, Dgkd, Dgkh, Dio2, Dip2c, Dlc1, Dlg2, Dlg5, Dlgap4, Dlgap5, Dmtf1, Dmtf1l, Dnajb5, Dnajc16, Dnajc21, Dnttip1, Dock6, Dpep1, Dpysl3, Dtna, Dtx3, Dvl3, Dynlt5,
Ebf4, Ednrb, Efemp1, Efemp2, Efna1, Ehbp1l1, Ehhadh, Eif1ad, Eif2ak3, Eif2b4, Ell, Emb, Emd, Emilin1, Eml3, Enam, Enkur, Enox1, Enpp5, Enpp7, Entrep1, Eogt, Eppin, Erbb2, Ercc1,
Erf, Erp29, Espl1, Esyt3, Etv6, Eva1c, Exd2, F2, F3, Fads3, Fam107a, Fam114a1, Fam131a, Fam151a, Fam20c, Fam219a, Fancm, Farp1, Faxc, Fblim1, Fbn1, Fbxl18, Fbxl3, Fbxo3, Fbxo32,
Fermt2, Fgd4, Fgfr1, Fhip2b, Fhl2, Fhl3, Fimp1, Fkbp10, Fkrp, Flna, Flnc, Flot1, Fmn1, Fnbp1, Foxc2, Foxf1, Foxj2, Foxk2, Frk, Frmd8, Frmpd1, Fstl1, Fstl3, Ftsj1, Fuca1,
Fundc1, G3bp2, Galnt17, Gan, Gatb, Gba1, Gbp10, Gbp11, Gbp4, Gbp6, Gbp8, Gbp9, Gcnt1, Gcnt2, Gdi1, Ggt1, Gipc2, Glis2, Gltpd2, Gnao1, Gnptab, Gon4l, Gon7, Gpatch8, Gpcpd1,
Gper1, Gpr141, Gpr19, Gpr34, Gprc5c, Gpsm1, Grb7, Grik5, Gss, Gtf2ird1, Gtf2ird2, Gtpbp1, Gtpbp2, Hadh, Hand2, Hdac4, Hdac7, Hdac9, Heph, Hfe, Hk1, Hmgxb4, Hoxb3, Hp1bp3, Hspb7,
Hspb8, Hspg2, Htatip2, Htr1f, Hykk, Id4, Idh1, Ido2, Iffo2, Ifit2, Ifitm1, Ifitm2, Ifitm3, Ifitm6, Ifitm7, Ift172, Ift43, Ift70a1, Ift70a2, Ift70b, Igf2, Igf2bp2, Igfbp4, Igfbp7, Ighmbp2,
Igsf9b, Il17rd, Il18, Il4ra, Ilf3, Inppl1, Insr, Iqgap2, Iqschfp, Irag1, Irf2bpl, Isca2, Itga1, Itga3, Itga5, Itgb1bp2, Itgb2, Itgb3, Itpkb, Itpkc, Itprip, Jcad, Jph2, Kank2, Kank3,
Kat14, Kcnb1, Kcnh2, Kcnj15, Kcnma1, Kcnmb1, Kcnq4, Kctd10, Kctd17, Kdm4c, Khdrbs1, Kif13a, Kif7, Kifc3, Kirrel1, Klhl1, Klhl23, Klhl25, Klhl29, Klhl5, Klhl8, Kpna6, Krabd3, Krtap1-5, Krtap5-2,
Krtap7-1, Lama5, Lamb2, Layn, Lcat, Lcmt2, Leo1, Lias, Limch1, Limk2, Lims2, Lipa, Lmbr1l, Lmbrd1, Lmcd1, Lmod1, Lpp, Lrfn2, Lrg1, Lrig1, Lrit2, Lrp10, Lrrc41, Lrrc8d, Lrrfip1,
Lrrn4cl, Ltbp1, Ltbr, Lzts2, Macf1, Mafk, Mamdc2, Mamld1, Map10, Map3k6, Map7d1, Mapk4, Mapk7, Mark4, Mbd1, Mbnl3, Mboat2, Mdk, Mef2d, Meis3, Metrnl, Mgat4c, Mgp, Mib1, Mical3,
Mier2, Mlf2, Mllt3, Mlxip, Mob2, Mphosph8, Mpp2, Mpped2, Mprip, Mrgprf, Mrm1, Mroh2b, Mrpl48, Mrps28, Mrps33, Mrtfa, Msn, Msrb3, Mta3, Mtcl1, Mtif2, Mtif3, Mtss2, Muc1, Mustn1,
Myadm, Myh1, Myh11, Myh9, Myl9, Mylk, Mylpf, Myo1c, Myocd, Nab2, Nacc2, Nav2, Nav3, Nbr1, Ncbp3, Nceh1, Nckap5l, Ncs1, Necab1, Nectin2, Nedd4l, Negr1, Neto1, Nf2, Nfkb2,
Nfyc, Nhsl2, Niban2, Nid1, Nipal4, Nktr, Nlgn2, Nmt1, Nob1, Nod1, Nop9, Notch3, Npas4, Npc1, Nptn, Nr1h2, Nr4a1, Nsl1, Nsmf, Nt5dc3, Ntf5, Nudt5, Numbl, Nxf1, Nxn,
Nxt2, Oard1, Ocln, Olfml1, Or13a1, Or13j1, Osbpl5, Osgep, Osmr, Ostf1, Oxsm, P3h3, Pacs1, Pacsin3, Pafah2, Palld, Pard3, Parp2, Parva, Pcsk7, Pcx, Pcyt1b, Pde4d, Pdgfa, Pdgfrb,
Pdlim1, Pdlim2, Pdlim3, Pdlim4, Pdlim5, Pdlim7, Pdzd4, Pecr, Pelo, Penk, Perm1, Pex7, Pfkp, Phactr3, Phc2, Phf13, Phf21a, Phf5a, Phldb2, Phldb3, Phyh, Phyhip, Pi4k2a, Pierce2, Piga,
Pigf, Pigt, Pim1, Pip5k1a, Pip5k1c, Pitrm1, Pkd2, Pkig, Pkm, Pla2g4f, Plcb1, Plcl2, Plcxd3, Plcz1, Plekha4, Plekha7, Plekhg2, Plekhg3, Plekhm2, Plekho1, Plekho2, Plgrkt, Plin5, Plk2, Plk3,
Plpp5, Plppr2, Pm20d2, Pmfbp1, Pml, Pnpla1, Podnl1, Polb, Popdc1, Pp2d1, Ppard, Pparg, Ppef1, Ppfia1, Ppm1j, Ppp1r12a, Ppp1r12b, Ppp1r12c, Ppp1r1b, Ppp2r3c, Ppp2r5b, Pprc1, Prdm11, Prdm15, Prim1,
Prkd2, Prnp, Prorp, Prrc2a, Prss8, Prune2, Prxl2a, Psapl1, Psmd11, Ptbp1, Pter, Ptges3l, Ptgfrn, Ptgir, Ptgis, Ptgr1, Pth1r, Ptp4a3, Ptpn18, Pus10, Pxdc1, Pxn, Qdpr, R3hdm4, Rab15,
Rab17, Rab23, Rab30, Rab34, Rad51d, Rai1, Ramp1, Rap1b, Rasa3, Rasl12, Rassf2, Rbfox2, Rbms2, Rbpms, Rbpms2, Rcc1, Recql5, Reep1, Rela, Resf1, Rgma, Rhag, Rhbdf1, Rida, Rnf39,
Rnft1, Rnls, Ror2, Rp1l1, Rpl9-ps1, Rragc, Rras, Rsl24d1, Rtn1, Rusc2, Ryr1, S1pr3, Samd14, Samd4, Samd4b, Sbno2, Scaf4, Scarf2, Schip1, Scin, Scmh1, Scrg1, Scyl1, Sdc4, Selenop,
Sema4b, Sema4c, Senp3, Septin3, Septin9, Serinc3, Serpine1, Setd1b, Sgsm1, Sh2d4a, Sh3gl2, Sh3kbp1, Sh3rf3, Shroom3, Sik3, Sin3a, Sipa1l1, Ski, Slc12a4, Slc12a6, Slc14a1, Slc18b1, Slc19a1, Slc25a28, Slc25a30,
Slc25a42, Slc26a10, Slc26a11, Slc28a1, Slc2a4, Slc30a9, Slc35a1, Slc38a1, Slc39a13, Slc44a2, Slc46a3, Slc48a1, Slc4a7, Slc66a3, Slc6a8, Slc7a9, Slx4ip, Smap2, Smarcd3, Smco3, Smim3, Smim30, Smpdl3a, Smtn, Smurf1,
Snrpc, Snx21, Sorbs1, Sorcs2, Spaca6, Spata33, Speg, Spindoc, Spred3, Sptb, Src, Srd5a3, Srf, Srsf12, Srsf4, Srsf5, Ssbp3, Sstr1, St13, St6galnac6, Stac2, Stard13, Stard3, Stard7, Stat3,
Stfa1, Stfa2, Stfa2l1, Stfa3, Sting1, Stk38l, Stk40, Stom, Ston1, Stpg1, Strbp, Strn3, Strn4, Sucla2, Suclg1, Sult1e1, Sult3a1, Sult3a2, Sult5a1, Sumf1, Supt20, Susd6, Svil, Syde1, Synm,
Synpo2, Tacr2, Tagln, Tamalin, Tbc1d1, Tbc1d22b, Tbc1d4, Tcf4, Tead1, Tead2, Tecrl, Tek, Tent4a, Tes, Tex38, Tfe3, Tfip11, Tgfb1i1, Tgif1, Tgm2, Thbs1, Them6, Tjap1, Tk2, Tlr3,
Tlr9, Tm7sf3, Tmed4, Tmem117, Tmem164, Tmem174, Tmem19, Tmem230, Tmem273, Tmem37, Tmem60, Tmtc1, Tnc, Tnfaip8l3, Tnfrsf12a, Tnfrsf1a, Tnni3k, Tnrc18, Tns1, Tns2, Tns3, Tox4, Tph1, Tpm1, Tpm2,
Trabd2b, Traf7, Trappc2l, Trhde, Trio, Trip10, Trmt61a, Trmt9b, Trpc4, Trpm3, Trpv1, Tshz3, Tspan2, Tspan9, Ttc17, Ttll11, Tubb6, Tvp23a, Tysnd1, Ubap2l, Ube4b, Ubqln3, Ubr2, Ubr4, Ulk1,
Usp11, Usp22, Usp42, Uty, Vasp, Vcl, Vipr2, Vps13d, Vsir, Wbp1l, Wdr1, Wdr13, Wfdc2, Wfdc8, Wnt9a, Wtip, Wwtr1, Yap1, Ybx3, Yipf6, Ywhah, Zbtb47, Zcchc4, Zfand3, Zfp106,
Zfp112, Zfp36l1, Zfp609, Zfp74, Zfp78, Zfy1, Zfy2, Zswim4, Zyx
